negative regulation of mRNA polyadenylation (GO:1900364)
Mus musculus, miEAA, GO Annotations indirect mature

microRNAs (1):
- mmu-miR-34b-5p
